Organism: Homo sapiens
Source: Enrichr library Rummagene kinases
Set type: gene sets mined from supplementary tables of open-access papers
Resource: https://rummagene.com/

Genes (10):
- ARID2 (AT-rich interaction domain 2)
- ATM (ATM serine/threonine kinase)
- ATR (ATR checkpoint kinase)
- ATRX (ATRX chromatin remodeler)
- BRCA1 (BRCA1 DNA repair associated)
- BRCA2 (BRCA2 DNA repair associated)
- BRIP1 (BRCA1 interacting DNA helicase 1)
- MLH3 (mutL homolog 3)
- MSH6 (mutS homolog 6)
- PALB2 (partner and localizer of BRCA2)

Set: PMC8420654-jitc-2021-002336supp004.xlsx-Sheet1-online Supplemental Table S4 Permutation Analysis Of Mutation Rates In DDR Pathway Genes In POLE Drivers DDR1
Study: PMC8420654
